Organism: Homo sapiens
Source: Harmonizome dataset Reactome Pathways 2024
Set type: pathway
Association: protein-pathway associations from curated pathways
Measurement: association by literature curation

Genes (47):
CCND1 SRC CCND3 CDKN2A MNAT1 UBA52 CDK6 RB1 E2F2 CCNE2 CDKN1B CDKN2D PPP2CB SKP1 UBB E2F5 CUL1 CDK4 CDKN1A RPS27A CCNH CKS1B PTK6 UBC CDKN2C
ABL1 RBL2 JAK2 PPP2CA PPP2R1B E2F3 PPP2R3B E2F1 CDKN1C E2F4 CDKN2B SKP2 LYN PPP2R2A RBL1 TFDP1 CCND2 CDK7 PPP2R1A CDK2 CCNE1 TFDP2

Set: G1 Phase
The cell cycle 'gap' phase which is the interval between the completion of DNA segregation (usually by mitosis or meiosis) and the beginning of DNA synthesis. (Gene Ontology, GO_0051318)
Link: https://reactome.org/PathwayBrowser/#/R-HSA-69236
